Organism: Homo sapiens
Source: Harmonizome dataset DGIdb Drug Targets 2026
Set type: drug
Association: protein-drug associations by data aggregation and curation
Measurement: association by data aggregation

Genes (8):
ATP2A1 CYP2A6 CYP2B6 TARDBP HTT ALDH1A1 CYP3A4 AR

Set: ARTEMISININ
Link: https://dgidb.org/results?searchType=drug&searchTerms=ARTEMISININ
